# GTPase binding (GO:0051020)

Organism: Mus musculus
Source: miEAA, GO Annotations indirect mature

microRNAs (90):
- mmu-miR-1928
- mmu-miR-692
- mmu-miR-466k
- mmu-miR-693-5p
- mmu-miR-1195
- mmu-miR-3089-5p
- mmu-miR-292a-5p
- mmu-miR-1192
- mmu-miR-465b-5p
- mmu-miR-24-3p
- mmu-miR-129-5p
- mmu-miR-3059-5p
- mmu-miR-210-5p
- mmu-miR-3085-3p
- mmu-miR-301b-3p
- mmu-miR-340-5p
- mmu-miR-3106-5p
- mmu-miR-344e-3p
- mmu-miR-324-3p
- mmu-miR-9-5p
- mmu-miR-5114
- mmu-miR-741-3p
- mmu-miR-1896
- mmu-miR-383-5p
- mmu-miR-223-3p
- mmu-miR-3077-3p
- mmu-miR-466b-3p
- mmu-miR-465c-5p
- mmu-miR-207
- mmu-miR-410-3p
- mmu-miR-20a-5p
- mmu-miR-144-3p
- mmu-miR-329-3p
- mmu-miR-466c-3p
- mmu-miR-7b-5p
- mmu-miR-124-3p
- mmu-miR-3087-3p
- mmu-miR-1264-3p
- mmu-miR-466l-3p
- mmu-miR-369-3p
- mmu-miR-1a-3p
- mmu-miR-19b-3p
- mmu-miR-493-3p
- mmu-miR-804
- mmu-miR-677-5p
- mmu-miR-5133
- mmu-miR-3102-3p
- mmu-miR-3475-3p
- mmu-miR-297a-5p
- mmu-miR-362-3p
- mmu-miR-466p-3p
- mmu-miR-377-3p
- mmu-miR-149-5p
- mmu-miR-17-5p
- mmu-miR-15a-5p
- mmu-miR-290a-5p
- mmu-miR-3098-3p
- mmu-miR-221-3p
- mmu-miR-590-3p
- mmu-miR-3064-3p
- mmu-miR-495-3p
- mmu-miR-3964
- mmu-miR-30e-5p
- mmu-miR-384-3p
- mmu-miR-466d-5p
- mmu-miR-546
- mmu-miR-3064-5p
- mmu-miR-181a-5p
- mmu-miR-3471
- mmu-miR-3058-5p
- mmu-miR-1194
- mmu-miR-465a-5p
- mmu-miR-142a-5p
- mmu-miR-344d-3p
- mmu-miR-683
- mmu-miR-122-5p
- mmu-miR-362-5p
- mmu-miR-342-3p
- mmu-miR-26a-5p
- mmu-let-7b-5p
- mmu-miR-376c-3p
- mmu-miR-374b-5p
- mmu-miR-3470b
- mmu-miR-665-3p
- mmu-miR-222-3p
- mmu-miR-484
- mmu-miR-139-5p
- mmu-miR-143-3p
- mmu-miR-466i-5p
- mmu-miR-335-3p
